Organism: Homo sapiens
Source: ChEA3 tissue library, circulatory
Content: genes co-expressed with the factor in samples of this tissue

Co-expressed genes (300):
STRN4, BAHD1, ZNF598, TBKBP1, HSF1, NDOR1, LRSAM1, ZNF768, ZNF628, REPIN1, CSNK1D, MEN1, CNOT3, PXN, ZNF282, ZC3H3, GIT1, XAB2, ZNF205, CLCN7, ZNF316, BAG6, RELA, EPHA2, TSC2,
DGKZ, CIZ1, INPP5E, SIN3B, RAPGEFL1, ATXN7L3, ZNF653, PCGF2, CPSF1, SETD1A, TEPSIN, PPP6R1, WDR24, PRKD2, LTB4R2, HDAC10, KMT2B, ZNF142, TAB1, ARHGAP23, RAI1, LRCH4, CLDN15, COL18A1, ANAPC2,
ZNF319, PWWP2B, SLC9A5, FAAP100, ZDHHC8, DCAF15, MED15, HGS, HDAC7, RNF31, FBXO10, ATXN2L, CCDC97, TBC1D10B, SYMPK, FRS3, SNAPC4, ORAI1, CASKIN2, COASY, CLASRP, NADK, NECTIN2, INTS5, TOP3B,
MED16, INTS15, REXO1, ARHGAP39, CAPN15, DENND4B, SCRIB, CHERP, PEAR1, ATG2A, SPINDOC, FBRS, CARM1, GET4, ESS2, DNM2, BCAR1, REXO4, ZNF524, TPRN, RAB11FIP3, ZNF777, DBNDD1, CHKB-CPT1B, TCF3,
PGAP6, PRRC2A, PATZ1, DUSP8P5, FAM171A1, AP5Z1, PTPN23, MTA1, TMEM259, SHISA5, SGTA, FOXO3B, CBARP, IRF2BP1, CARD10, SAMD10, CRTC2, GRK2, RP4-583P15.15, SH3GL1, TBC1D13, NAPA, RHBDD3, UBQLN4, GORASP1,
CC2D1A, ZC3H7B, SPHK2, PRR12, RNPEPL1, ATP6AP1, MICALL1, GRINA, GTF2F1, KAT2A, GGA3, DNAAF5, CACTIN, FBXL19, RGS19, PRCC, SLC45A3, PCNX3, PYGO2, OVGP1, MED24, PRKAR1B, ATN1, MED25, PRR14,
ARMC7, MINK1, RAB5C, VPS9D1, FIZ1, HOXA4, ZNF865, CEL, CIC, GTF2H4, TOLLIP, SCAF1, VPS37C, EDC4, PIAS4, ASB6, UPF1, RNF166, RNF40, HOXA1, ZNF574, ZMIZ2, NKIRAS2, TMEM86B, SPPL2B,
VARS2, SRC, ZNF775, NHSL3, UBE2J2, AKAP8L, ZYX, MARK4, GAS2L1, AP3D1, ZNF696, SOX15, LRRC14, PEX14, SLC4A11, TOR4A, MBD1, HGFAC, C19orf47, GRN, SUPT5H, CLPTM1, PPP1R37, SLC26A11, USP21,
PLEKHM2, MTSS2, GMEB2, BBC3, GFER, TBC1D9B, ZBTB45, CDH24, TMEM102, ZNF710, ARL8A, CRAMP1, SART1, MOV10, RBM38, RARA, ZNF358, SHKBP1, METTL25B, CSK, AC255361.1, CDIP1, SGSH, STARD3, ZNF687,
ELF4, KCTD13, TMEM94, SLC12A9, GSK3A, ZNF837, CEP170B, RANBP10, ELMO3, RNF208, SPNS1, VPS37D, RAVER1, MAPK7, WIZ, INF2, TAFAZZIN, CCDC137, EML3, ENG, DHX34, AOC2, KLF16, KPTN, NPLOC4,
BORCS6, INTS1, CDC37, ZNF76, ZGLP1, TMEM79, ZSWIM8, ACIN1, DEAF1, SIRT6, RPAP1, ELL3, TICAM1, ZNF581, SNRNP70, DECR2, FAM171A2, CCDC85B, XRCC1, C1orf35, DAPK3, HPS1, ETNK2, GTPBP1, PTBP1,
MVB12B, ZBTB42, ERF, GDF15, NEURL4, PELP1, SCAMP4, FHIP2B, OGFR, UBTD1, CCDC106, MGRN1, POLRMT, IP6K1, MBOAT7, GOLGA8H, ZFP41, ARHGEF1, CPTP, MAP3K10, ZBTB49, SAP130, HOXB3, GALE, CHMP6

Transcription factor: ZNF512B (zinc finger protein 512B)
